ASCL2 (achaete-scute family bHLH transcription factor 2)
Homo sapiens, ChEA3, ARCHS4 co-expression library

Content: the 300 genes whose expression follows the factor's most closely across public RNA-seq samples

Co-expressed genes (300):
ZFPL1, EFHD2, TNRC6A, IGHV3-22, RPL22P18, DUSP23, CYBA, SECTM1, KCNQ1, CORO1A, MAP3K11, WAS, TNFRSF1B, SPI1, OSCAR, GMIP, ITGB2, NCF1C, VASP, TCIRG1, CLDN3, LILRB2, FGR, ZBTB7B, TYMP,
LGALS9, OGFR, ARRB2, HLA-E, HCK, HLA-B, GPSM3, HLA-A, UNC93B1, SH3BP1, CYTH4, PILRA, HLA-C, SBNO2, NCF1, CSK, SHKBP1, ARHGAP27, LILRB3, MUC6, MYO1F, ADAM8, GNB2, NFAM1, TYROBP,
LSP1, LFNG, ARHGAP4, NCF2, ARAP1, LRRC25, GRK2, NADK, ADGRE5, ZNF467, GRK6, DEGS2, NKG7, SLC12A9, FMNL1, PARP10, TGFB1, RNF166, CORO1B, CFP, NCF1B, LILRA6, NBEAL2, ARHGAP45, APOBEC3A,
CCDC88B, RPS6KA1, FRAT1, ABTB1, TAP1, MRPL20, ST14, IFITM2, GYPC, RGS19, RIN3, ELF4, PYCARD, ABHD17A, FCGR3A, PSD4, TRABD, CEBPB, RARA, IRF7, NHERF1, RAC2, DDX43, STARD10, STXBP2,
S1PR4, R3HDM4, MARK2, YPEL3, EPHB3, RNF43, NCF4, MED15P6, RHOG, CTDSP1, GHDC, ZDHHC18, CEACAM3, TLR8, ARPC1B, SIGLEC14, PLEKHO2, ICAM3, SIPA1, PRKCD, LRP10, PTAFR, CXCR1, ARHGEF1, TNFRSF14,
ARHGAP30, FFAR2, THEMIS2, CCR1, FPR1, GNAI2, PGAP6, LIMD2, TBC1D10C, HHLA2, CDX1, SLC43A2, CTSS, C5AR1, GFOD1, ANO9, PTPN6, PPP1R18, RXRA, TRIM11, SLC15A3, RNF19B, FGD3, TSPAN32, LITAF,
LAPTM5, RASAL3, DOK3, GSDMD, TNFRSF1A, MAN2B1, ATP6V0C, AKNA, IL10RA, MYO1G, PRF1, EHD1, DENND1C, LLGL2, SIGLEC5, ARRDC1, IMPDH1, HCLS1, CD3E, SYK, SUN2, STAT6, MBOAT7, LRCH4, DEF6,
LYN, B3GNT8, FCGRT, FBRS, PARVG, SIGIRR, RPL28, IRF1, MOB3A, SIGLEC9, MED25, LILRA3, BCL3, SAP25, DNM2, BATF2, LCP2, B3GNT3, PPM1M, LILRA2, HK3, AP5B1, LILRA5, FBRSL1, MMP25,
KLF2, EHBP1L1, CD53, PRR13, FRAT2, ZNF865, AKT1, CDX2, ATP2A3, RASGRP4, PREX1, ATG16L2, ZYX, ENGASE, HELZ2, KCNE3, ALOX5, PPDPF, STK10, TNFRSF10C, DPEP2, GRN, SEPTIN1, SH3BP2, MVP,
SMAP2, FPR2, LY6E, STK40, SYTL1, MSRB1, IFI35, ABCA7, SH3BGRL3, PLCB2, IFI30, ANXA11, LILRB1, APOL3, OAZ1, FAM157A, ITGAL, NAGK, MAPK13, RNF167, PRKD2, GLIPR2, DPP7, SELPLG, MAVS,
ARHGAP25, CXCR2, SMARCD2, RGS14, TRIM25, ADGRG3, SCAMP2, FCN1, MGAT1, PLBD1, EMILIN2, NOP53, LILRA1, MX2, CYTH1, CANT1, CD37, TNIP1, RAB43, FLOT2, GRINA, AOAH, ELMO3, ARHGDIB, IL6R,
CSNK1G2, SASH3, LIME1, HDAC10, TSC22D4, HCST, SIRPB2, GZMH, RBBP8NL, NPEPL1, ITGAX, MYD88, GPBAR1, MBD6, CSF3R, GBP1, APBB1IP, RPL39L, PHOSPHO1, CHKB, PARP12, CIMAP1B, MNDA, ADCY7, FCRL6
